# Oral cancer

Organism: Homo sapiens
Source: miEAA, MNDR precursor

microRNAs (2):
- hsa-mir-143
- hsa-mir-214
